Organism: Gallus gallus
Source: Gene Ontology annotations
Aspect: molecular function
Evidence codes: IEA electronic annotation

Genes annotated directly (3):
- PSMB5 (proteasome subunit beta 5): enables, IEA
- PSMB7 (proteasome subunit beta 7): enables, IEA
- TASP1 (taspase 1): enables, IEA

GO term: threonine-type endopeptidase activity
Catalysis of the hydrolysis of internal peptide bonds in a polypeptide chain by a mechanism in which the hydroxyl group of a threonine residue at the active center acts as a nucleophile.
Identifier: GO:0004298
Synonyms: threonine endopeptidase activity
Parent terms: is a endopeptidase activity; is a threonine-type peptidase activity
